# Abnormality of the Achilles tendon

Organism: Homo sapiens
Source: DisGeNET, all sources
Class: Anatomical Abnormality

Score 0.1 to 0.3 (8):
LMNA POU3F4 PRKCG GAN TFG ARL6IP1 BICD2 FKRP

UMLS: C4021642
